Organism: Homo sapiens
Source: miEAA, GO Annotations indirect mature

microRNAs (497):
hsa-miR-4421, hsa-miR-210-3p, hsa-miR-6088, hsa-miR-22-3p, hsa-miR-15a-5p, hsa-miR-7-5p, hsa-miR-6870-3p, hsa-miR-548j-5p, hsa-miR-302d-5p, hsa-miR-193b-3p, hsa-miR-520b-3p, hsa-miR-6797-5p, hsa-miR-4436a, hsa-miR-6821-3p, hsa-miR-3658, hsa-miR-1825, hsa-miR-4460, hsa-miR-4673, hsa-let-7g-3p, hsa-miR-4778-3p, hsa-miR-326, hsa-miR-200b-3p, hsa-miR-766-3p, hsa-miR-548bb-5p, hsa-miR-6515-3p,
hsa-miR-92a-2-5p, hsa-miR-6891-3p, hsa-miR-652-3p, hsa-miR-4798-5p, hsa-miR-6792-5p, hsa-miR-4303, hsa-miR-96-5p, hsa-miR-6751-5p, hsa-miR-1-3p, hsa-miR-4789-5p, hsa-miR-623, hsa-miR-4691-5p, hsa-miR-519d-3p, hsa-miR-6885-3p, hsa-miR-6130, hsa-miR-519e-5p, hsa-miR-519b-3p, hsa-miR-670-3p, hsa-miR-4722-3p, hsa-miR-4651, hsa-miR-6847-5p, hsa-miR-4682, hsa-miR-625-5p, hsa-miR-6756-5p, hsa-miR-100-5p,
hsa-miR-29c-3p, hsa-miR-30b-3p, hsa-miR-605-3p, hsa-miR-4446-3p, hsa-miR-22-5p, hsa-miR-1273c, hsa-miR-6077, hsa-miR-302a-3p, hsa-miR-516b-5p, hsa-miR-302b-5p, hsa-miR-3925-3p, hsa-miR-409-3p, hsa-miR-6799-5p, hsa-miR-181b-5p, hsa-miR-6842-5p, hsa-miR-4798-3p, hsa-miR-5193, hsa-miR-575, hsa-miR-874-5p, hsa-miR-548ah-3p, hsa-miR-548ad-5p, hsa-miR-1252-3p, hsa-miR-5699-5p, hsa-miR-106a-3p, hsa-miR-6788-5p,
hsa-miR-548aj-3p, hsa-miR-380-5p, hsa-miR-6780b-5p, hsa-miR-153-3p, hsa-miR-148a-5p, hsa-miR-8075, hsa-miR-4447, hsa-miR-138-5p, hsa-miR-548am-3p, hsa-miR-548ap-5p, hsa-miR-5006-3p, hsa-miR-548x-5p, hsa-miR-6803-5p, hsa-miR-675-3p, hsa-miR-6883-5p, hsa-miR-548d-3p, hsa-miR-141-5p, hsa-miR-194-5p, hsa-miR-4509, hsa-miR-5696, hsa-miR-1285-5p, hsa-miR-1260b, hsa-miR-520c-3p, hsa-miR-6513-5p, hsa-miR-3680-3p,
hsa-miR-4772-3p, hsa-miR-6893-5p, hsa-miR-3121-3p, hsa-miR-3978, hsa-miR-5008-5p, hsa-miR-15b-5p, hsa-miR-6755-3p, hsa-miR-548c-3p, hsa-miR-6818-3p, hsa-miR-1237-3p, hsa-miR-3973, hsa-miR-4503, hsa-miR-3202, hsa-miR-1911-3p, hsa-miR-627-3p, hsa-miR-520e-3p, hsa-miR-302a-5p, hsa-miR-129-5p, hsa-miR-4719, hsa-miR-548b-5p, hsa-miR-548f-5p, hsa-miR-3182, hsa-miR-3691-3p, hsa-miR-548u, hsa-miR-424-5p,
hsa-miR-372-3p, hsa-miR-630, hsa-miR-1250-3p, hsa-miR-30c-1-3p, hsa-miR-548a-3p, hsa-miR-4708-5p, hsa-miR-651-3p, hsa-miR-92a-3p, hsa-miR-6790-3p, hsa-miR-4742-5p, hsa-miR-302c-3p, hsa-miR-4485-5p, hsa-miR-195-5p, hsa-miR-103a-2-5p, hsa-miR-548ap-3p, hsa-miR-7-1-3p, hsa-miR-194-3p, hsa-miR-188-3p, hsa-miR-548aq-5p, hsa-miR-17-5p, hsa-miR-183-5p, hsa-miR-922, hsa-miR-6768-5p, hsa-miR-548aq-3p, hsa-miR-4728-5p,
hsa-miR-4656, hsa-let-7e-5p, hsa-miR-3163, hsa-miR-3977, hsa-miR-548ar-5p, hsa-miR-30b-5p, hsa-miR-6791-3p, hsa-miR-6867-5p, hsa-miR-885-3p, hsa-miR-8485, hsa-miR-1247-3p, hsa-miR-205-5p, hsa-miR-3152-3p, hsa-miR-6089, hsa-miR-186-3p, hsa-miR-6727-3p, hsa-miR-4284, hsa-miR-6858-3p, hsa-miR-4790-3p, hsa-miR-891b, hsa-miR-3122, hsa-miR-203a-3p, hsa-miR-548au-5p, hsa-miR-3662, hsa-miR-362-3p,
hsa-miR-214-5p, hsa-miR-30c-5p, hsa-miR-93-3p, hsa-miR-221-5p, hsa-let-7a-2-3p, hsa-miR-6744-3p, hsa-miR-7845-5p, hsa-miR-16-5p, hsa-miR-3677-5p, hsa-miR-130b-3p, hsa-miR-222-5p, hsa-miR-513a-5p, hsa-miR-6133, hsa-miR-1183, hsa-miR-382-5p, hsa-miR-3177-5p, hsa-miR-502-5p, hsa-miR-6811-3p, hsa-miR-6129, hsa-miR-450b-5p, hsa-miR-152-5p, hsa-miR-548a-5p, hsa-miR-190a-3p, hsa-miR-374c-3p, hsa-miR-519a-3p,
hsa-miR-5699-3p, hsa-miR-338-5p, hsa-miR-520a-3p, hsa-miR-608, hsa-miR-548h-3p, hsa-miR-1179, hsa-miR-191-3p, hsa-miR-4295, hsa-miR-5688, hsa-miR-4665-5p, hsa-miR-4770, hsa-miR-4676-5p, hsa-let-7i-5p, hsa-miR-4472, hsa-miR-5000-3p, hsa-miR-148b-3p, hsa-let-7a-5p, hsa-miR-106b-5p, hsa-miR-6890-3p, hsa-miR-4727-3p, hsa-miR-31-5p, hsa-miR-4684-5p, hsa-miR-548av-3p, hsa-miR-4659b-3p, hsa-miR-648,
hsa-miR-302b-3p, hsa-miR-548ay-5p, hsa-miR-125b-1-3p, hsa-miR-5196-3p, hsa-miR-484, hsa-miR-150-5p, hsa-miR-218-5p, hsa-miR-122-3p, hsa-miR-548h-5p, hsa-miR-548e-3p, hsa-miR-1468-3p, hsa-miR-375-3p, hsa-miR-6825-5p, hsa-miR-26b-5p, hsa-miR-6869-5p, hsa-miR-4698, hsa-miR-450a-1-3p, hsa-miR-6072, hsa-miR-665, hsa-miR-3148, hsa-miR-548ar-3p, hsa-miR-6778-5p, hsa-miR-142-3p, hsa-miR-7110-5p, hsa-miR-548ae-5p,
hsa-miR-4733-3p, hsa-miR-548j-3p, hsa-miR-6835-5p, hsa-miR-135a-3p, hsa-miR-5010-5p, hsa-miR-1273h-5p, hsa-miR-3194-5p, hsa-miR-335-3p, hsa-miR-557, hsa-miR-4645-5p, hsa-miR-4477a, hsa-miR-7161-5p, hsa-miR-4744, hsa-miR-34a-5p, hsa-miR-103a-3p, hsa-miR-3680-5p, hsa-miR-579-3p, hsa-miR-378a-5p, hsa-miR-6778-3p, hsa-miR-1275, hsa-miR-1233-5p, hsa-miR-570-3p, hsa-miR-595, hsa-miR-506-5p, hsa-miR-34c-5p,
hsa-miR-27a-3p, hsa-miR-192-5p, hsa-miR-4782-5p, hsa-miR-759, hsa-miR-548ae-3p, hsa-let-7g-5p, hsa-miR-520h, hsa-miR-548aj-5p, hsa-miR-619-5p, hsa-miR-93-5p, hsa-miR-548as-5p, hsa-miR-1248, hsa-miR-548t-3p, hsa-miR-520f-3p, hsa-miR-490-3p, hsa-miR-515-5p, hsa-miR-548f-3p, hsa-miR-548g-3p, hsa-miR-9-5p, hsa-miR-8073, hsa-miR-6747-3p, hsa-miR-6741-3p, hsa-miR-6081, hsa-miR-6514-3p, hsa-miR-125a-5p,
hsa-miR-1249-5p, hsa-miR-520g-3p, hsa-miR-6832-3p, hsa-miR-8084, hsa-miR-149-3p, hsa-miR-328-3p, hsa-miR-601, hsa-miR-31-3p, hsa-miR-887-5p, hsa-miR-6829-3p, hsa-miR-4433b-3p, hsa-miR-4753-5p, hsa-miR-3918, hsa-miR-4525, hsa-miR-4707-3p, hsa-miR-6783-5p, hsa-miR-10b-5p, hsa-miR-3065-5p, hsa-miR-4533, hsa-miR-4739, hsa-miR-16-1-3p, hsa-miR-548aa, hsa-miR-5011-5p, hsa-miR-5692a, hsa-miR-548o-5p,
hsa-miR-4775, hsa-miR-6895-3p, hsa-miR-5589-5p, hsa-miR-6766-5p, hsa-miR-4424, hsa-miR-642b-3p, hsa-miR-192-3p, hsa-miR-204-5p, hsa-miR-4668-5p, hsa-miR-4496, hsa-miR-5680, hsa-miR-34b-5p, hsa-miR-6838-5p, hsa-miR-146b-5p, hsa-miR-548ak, hsa-miR-548y, hsa-miR-6749-3p, hsa-let-7b-5p, hsa-miR-4279, hsa-miR-1913, hsa-miR-6124, hsa-miR-4645-3p, hsa-miR-6780a-5p, hsa-miR-3689c, hsa-miR-603,
hsa-miR-4638-5p, hsa-miR-3714, hsa-miR-219a-1-3p, hsa-miR-548ac, hsa-miR-1321, hsa-miR-215-5p, hsa-miR-544b, hsa-miR-3127-5p, hsa-miR-20b-5p, hsa-miR-335-5p, hsa-miR-765, hsa-miR-18a-3p, hsa-miR-6128, hsa-miR-4728-3p, hsa-miR-214-3p, hsa-miR-302d-3p, hsa-miR-559, hsa-miR-7106-5p, hsa-miR-6875-3p, hsa-miR-526b-5p, hsa-miR-4510, hsa-miR-148a-3p, hsa-miR-6868-5p, hsa-miR-548d-5p, hsa-miR-877-3p,
hsa-miR-4275, hsa-miR-875-3p, hsa-miR-6752-5p, hsa-miR-6785-5p, hsa-miR-324-5p, hsa-miR-6807-5p, hsa-miR-1260a, hsa-miR-302e, hsa-miR-7-2-3p, hsa-miR-574-5p, hsa-miR-452-3p, hsa-miR-301b-3p, hsa-miR-571, hsa-miR-520d-3p, hsa-miR-3913-5p, hsa-miR-548x-3p, hsa-miR-155-5p, hsa-miR-6792-3p, hsa-miR-4725-3p, hsa-miR-4756-5p, hsa-miR-1304-3p, hsa-miR-6881-3p, hsa-miR-6798-5p, hsa-miR-548g-5p, hsa-miR-3922-5p,
hsa-miR-615-3p, hsa-miR-4694-3p, hsa-miR-4738-3p, hsa-miR-4742-3p, hsa-miR-5196-5p, hsa-miR-940, hsa-miR-5706, hsa-miR-642a-3p, hsa-miR-200a-3p, hsa-miR-181b-2-3p, hsa-miR-122-5p, hsa-miR-4680-3p, hsa-miR-373-3p, hsa-miR-507, hsa-miR-152-3p, hsa-miR-1281, hsa-miR-512-3p, hsa-miR-454-3p, hsa-miR-6808-5p, hsa-miR-6127, hsa-miR-6753-5p, hsa-miR-212-5p, hsa-miR-3174, hsa-miR-548c-5p, hsa-miR-1827,
hsa-miR-130a-3p, hsa-miR-329-3p, hsa-miR-34a-3p, hsa-miR-106a-5p, hsa-miR-153-5p, hsa-miR-4271, hsa-miR-664b-3p, hsa-miR-3941, hsa-miR-4252, hsa-miR-324-3p, hsa-miR-4731-5p, hsa-miR-20a-5p, hsa-miR-660-3p, hsa-miR-6878-3p, hsa-miR-1307-3p, hsa-miR-301a-3p, hsa-miR-3666, hsa-miR-363-5p, hsa-miR-548z, hsa-miR-548az-3p, hsa-miR-942-5p, hsa-miR-10a-5p, hsa-miR-320a-3p, hsa-miR-548bb-3p, hsa-miR-143-3p,
hsa-miR-4257, hsa-miR-6868-3p, hsa-miR-1236-3p, hsa-miR-3689a-3p, hsa-miR-124-3p, hsa-miR-4324, hsa-miR-4659a-3p, hsa-miR-593-3p, hsa-miR-1200, hsa-miR-146a-5p, hsa-miR-4757-5p, hsa-miR-193a-3p, hsa-miR-30c-2-3p, hsa-miR-548w, hsa-miR-4747-5p, hsa-miR-519c-3p, hsa-miR-495-3p, hsa-miR-4793-5p, hsa-miR-3689b-3p, hsa-miR-30a-3p, hsa-miR-4755-5p, hsa-miR-21-5p, hsa-miR-3156-3p, hsa-miR-548ab, hsa-miR-526b-3p,
hsa-miR-181d-5p, hsa-miR-633, hsa-miR-548am-5p, hsa-miR-5089-5p, hsa-miR-708-5p, hsa-miR-377-3p, hsa-miR-211-5p, hsa-miR-4699-3p, hsa-miR-4789-3p, hsa-miR-548i, hsa-miR-5584-3p, hsa-miR-1299, hsa-miR-6506-5p, hsa-miR-6732-3p, hsa-miR-339-5p, hsa-miR-1976, hsa-miR-1251-3p, hsa-miR-6779-5p, hsa-miR-892c-5p, hsa-miR-223-5p, hsa-miR-6809-5p, hsa-miR-497-5p

microRNA set: negative regulation of type II interferon production (GO:0032689)
